Organism: Homo sapiens
Source: Harmonizome dataset COMPARTMENTS Text-mining Protein Localization Evidence Scores 2025
Set type: cellular component
Association: protein-cellular component associations from automated text-mining of biomedical literature
Measurement: association by text-mining

Genes (1000):
H3-5, H3-4, H3-7, CTCF, TP53, H2AC20, HDAC9, H2BC21, EZH2, SMARCA4, MYC, HDAC1, DNMT1, EP300, H4C7, KAT2B, GAPDH, HDAC2, DNMT3A, KAT2A, H1-0, KDM1A, ATM, H2AZ1, HDAC3,
BRD4, SMARCA2, SOX2, DNMT3B, BRCA1, ESR1, POU5F1, CDKN2A, ARID1A, CASP3, AKT1, EHMT2, SUV39H1, CTNNB1, BCL2, PARP1, SIRT1, NANOG, MECP2, TP53BP1, TGFB1, CD4, PIK3CA, STAT3, SMARCB1,
STUB1, CCND1, SMARCA5, SDHC, BANF1, FOXA1, SUZ12, IL6, ANXA5, SETD2, H2AX, TNF, JUN, SETD1A, PCNA, KLF4, YY1, E2F1, ATRX, CD8A, SETDB1, MTOR, PIK3CG, CDPF1, KMT2A,
PIK3CB, CBX5, CENPA, NCOR1, KDM6A, HIF1A, PTEN, RAD21, RUNX1, INS, IFNG, TET2, SMARCA1, EGFR, CREB1, KAT5, HDAC8, RAD51, CREBBP, TET1, CHEK1, FOS, IL1B, TBP, SPI1,
CHD4, CTCFL, DOT1L, RCOR1, GATA1, GATA3, PRKDC, SIRT2, LMNB1, SMARCC1, MDFIC, KDM6B, BRCA2, ERBB2, NFKB1, PBRM1, CBX3, CHD1, PIWIL1, HDAC4, PIWIL4, WDR5, BRD2, MDM2, COMMD3-BMI1,
MYB, CD34, EGF, CHIA, CDK4, TERT, CDK2, CDK1, DNAH8, PTPRC, TRIM28, ARID1B, CBX1, SIN3A, DICER1, KIT, SRCAP, SMC3, BCL6, RAD50, BAX, STAT1, FOXO1, GATA2, HDAC11,
LGALS4, CD274, XRCC6, DNMT3L, KDM4A, BRAF, MYCN, MDC1, SNAI1, KMT2C, MYOD1, RBBP4, ETS1, HNMT, HOXA9, PAX5, EGR1, BRD3, ZEB1, PADI4, AURKB, SOX9, PPARG, CCNA2, LOC102723407,
H2BC1, NR3C1, ARID2, RELA, RNF2, KMT2D, IGF2, DAXX, TET3, CEBPA, GATA4, IRF4, BCL2L1, UHRF1, CASP9, CYCS, KDM5A, IL10, CDK9, IL2, DNTT, H2BC5, KDM5B, SMARCC2, RBBP8,
SIRT6, FOXP3, NOTCH1, CD44, RUNX2, XRCC5, H2BC12, BRDT, H2BC17, H2BC3, CXCL8, FOXA2, CCNL2, H2BC11, RNF8, HDAC6, SMAD3, H2BC26, PGR, MAPK3, H2BC9, H2BW1, HSP90AA1, H2BC13, H2BC15,
H2BC14, PRMT5, H2BC12L, H2BC18, H2BW2, H2BK1, EED, IL4, MPO, POLR2A, HSP90AB1, CASP8, CDK6, IKZF1, PSIP1, RBBP7, SLCO6A1, CHD3, CDC6, CD19, SRSF1, STAT5B, STAT5A, IDH1, FOXM1,
HMGA2, RNF168, PRDM1, MAF, SUPT16H, FOXO3, KAT6A, SATB1, ACTL6A, JARID2, SMARCE1, CCNA1, SERPINA2, KDM5C, RARA, LEF1, SETD7, FANCD2, CDT1, NCAM1, SMAD4, CCNB1, RUNX3, NIPBL, KDM3A,
POLI, GLB1, ELANE, MMP9, NPM1, MEIS1, MMUT, CCL2, BIRC5, CDKN2B, TAL1, SRC, HSPA4, FN1, CARM1, IGF1, PAX6, MLLT3, BDNF, LMNB2, SNAI2, KMT5A, NF1, TLR4, ASCL1,
NSD2, TCHP, SUV39H2, IRF1, TOP2A, ABL1, SHH, EHMT1, JAK2, GSK3B, GATA6, TBX21, ITGAM, CTLA4, ZNF569, RAD52, KDM4B, IL1A, EWSR1, ZNF436, ZNF629, ZNF44, ZNF501, ZNF763, CEBPB,
TMC6, KDM4C, RNF20, PRMT1, JAG2, SPO11, SDHB, SMAD2, NEUROD1, RBPJ, MLH1, TWIST1, PLK1, POTEF, REST, AGO2, NRAS, TAF1, E2F4, FLT3, BATF, LMNA, WT1, XRCC1, MEF2C,
SMARCD1, EOMES, NSD1, TBL1X, CHD7, SYP, BMAL1, TCF7, CDX2, BPTF, ALK, NCOA3, HMGB1, TRIM33, ESRRB, PPARGC1A, IFNA1, CDC45, EXO1, YAP1, CXCL1, RING1, KDM2B, CTBP1, CXCR4,
EBF1, TOPBP1, CDKN1B, ATF3, ZEB2, MYOG, SSRP1, CSF2, IFNB1, RB1, CHD8, MCL1, KLF1, EPAS1, H1-2, ASH2L, BCL2L11, SUPT6H, DROSHA, MACROH2A1, KLF5, NFKBIA, REL, CD5, SUMO1,
LBR, BCL11A, ASF1A, TDG, SIRT7, BMP4, IDH2, ASXL1, BRD7, EZH1, HMGN1, SMARCD3, SOX4, HDAC5, JUND, WAPL, KAT7, IRF8, SOX10, RBBP5, PIK3C3, WRN, H1-4, BRD9, TERF1,
MTA1, FOSL1, EMD, MEN1, LIN28A, DUX4, DDB1, SRY, CCND2, KLF2, PECAM1, LMO2, SRF, GTF2B, MGMT, GADD45A, TOP1, METTL3, PDGFRA, NCOR2, HPRT1, IGF1R, CDH2, SALL4, PAX3,
SMC1A, KAT8, CD28, PRDM9, PDCD1, BCR, ESR2, USF1, SRSF2, EP400, MORF4L1, XRCC4, HNRNPU, CLOCK, CBX2, SUPT5H, PARP2, PROM1, RAD9A, RCC1, PALB2, GLI1, FOXP1, BAZ1A, STAT6,
RASSF1, PPARA, H2AZ2, CBX7, TBX5, IL13, AURKA, TRRAP, TRIM24, TFPI, HRAS, MSH6, FGF4, LIF, GFI1, CXCL10, RAG1, KMT5B, MMP2, PBX1, CDK7, RAG2, TFAP2A, CD38, APAF1,
NKX2-1, TBX3, SOX17, HDAC10, IL7R, CDKN3, NFE2L2, CENPC, GZMB, DDB2, MSH2, MORC3, FBL, DNASE1, TEAD4, ERCC1, STAG2, CDKN1C, NCOA1, PKM, PTGS2, KDM1B, TUG1, LOC124905743, APOE,
FBXW7, OLIG2, CAMKMT, RUVBL1, KDM2A, AGO4, FTO, FASLG, FGF8, MAP2K1, FOSL2, RAD18, EPCAM, MUS81, CENPB, SLC2A1, TFAP2C, CDC7, RUVBL2, E2F2, CCNT1, CXCL12, XPA, SMCHD1, CGAS,
AGO1, RELB, PHF8, NUTM1, NR4A1, IRF3, BARD1, CCNE1, MYH14, HNRNPK, SMC5, OTX2, ASF1B, FCGR3B, PARG, CCL5, NUP98, IFIH1, FGFR2, PRDM2, SOX11, NFYA, LOX, WEE1, PDS5A,
KMT5C, TEAD1, AHR, ETV6, FGF10, PAX7, NSD3, FANCI, SETD1B, HNF1A, SREBF1, MEF2A, CENPS-CORT, CASP1, FUS, FGF5, MCM3, KDR, SMYD3, PDLIM5, USP7, RPS6KB1, MLLT1, IL3, TLR2,
HJURP, AICDA, FUT4, FMR1, IL18, NFATC1, NES, FGFR1, CDC25A, PRM2, GFAP, GTF3C1, UBE2I, PRKACB, ZBTB16, ICAM1, MYD88, CD24, EGR2, AFF1, KAT6B, HOXA10, JAK1, ISL1, SYCP3,
NCOA2, CD68, COL1A1, IL7, FEN1, SETMAR, MCM4, E2F6, ITGAX, BACH2, CYP19A1, FGF7, CSF1, L3MBTL1, APEX1, HOXA7, PGK1, ID2, E2F3, POU3F2, ASH1L, FGF9, TLR9, TRDMT1, RXRA,
RET, ETS2, FANCM, PMAIP1, RARB, SMARCAL1, EXOSC10, LEP, OGG1, FKBP5, DNA2, SIRT3, B2M, XPO1, TCF12, PRDM14, BAZ1B, ELAVL1, CSF3, NR1D1, ZNF143, APP, NR2F2, YBX1, UBTF,
STK11, BECN1, FGFR3, KRT7, MTA2, KEAP1, CD79A, TOP2B, FGF3, CCN2, FGF13, WNT3A, FANCA, FOXG1, AXIN2, LDHA, GATAD2A, NEUROG2, H1-5, FGF18, HELLS, CDK8, ENO2, DEK, CASP7,
DBF4, JAG1, PRKACG, KITLG, ATRIP, LDB2, SATB2, DKK1, PAXIP1, NKX2-5, CUL4A, CD40, IL5, GLYATL1, PDGFRB, XIAP, SMARCAD1, BAZ2A, PHC3, FOSB, MITF, UIMC1, HCFC1, REC8, ETV1,
STN1, FGF17, DLK1, PHF10, PCGF2, MYBL2, NOTCH2, HOXB13, ESCO1, LGR5, GREB1, TBL1XR1, MYF5, NKX2-2, CBX4, PSMD5, H1-3, KRT5, NFATC2, KDM4D, PTGDR, NR5A2, FGF20, SOX6, DFFB,
GCG, FGF16, FGF6, TNFRSF8, HAVCR2, ACTL6B, LIG4, TNFRSF10B, SDC1, PAX8, ERCC3, SLBP, IL33, RBFOX3, CXXC1, DHFR, HAND2, RHOA, SMARCD2, H1-1, MAPK1, ETV4, TMPRSS2, HOXA5, DDX5,
NFIB, CRY1, SOCS1, HMOX1, TGFBR2, SERPINE1, FGF22, HLTF, GLI2, PER2, SOCS3, CD86, WNT5A, LCK, RYBP, ZBTB33, NKX3-1, MAPK8, BUB1, THY1, DPPA3, SNRPN, YEATS4, STAT2, DPY30,
BGLAP, TP63, ADCY10, CD99, SLX4, NDC80, MAZ, ZUP1, IRF7, MCM5, NUP153, METTL14, MYOCD, HNRNPDL, RAD17, GABPA, DPF2, SIN3B, ING3, HNRNPA1, DGCR8, NR4A2, CDC20, IKBKB, XBP1,
LAG3, KRT20, ZSCAN4, FOXC1, AXIN1, MAU2, CD33, CCND3, TCF7L2, PTCH1, PTBP1, CD2, SELL, KLF6, AEBP2, SCARB1, MAFB, PRMT6, SMAD7, TLR7, CTSG, BHLHE40, CHUK, NONO, EIF2AK3,
DLX5, TLR3, INCENP, IL2RA, MX1, VCAM1, TNFRSF1A, HNRNPA2B1, ZKSCAN7, KMT2E, ZFP57, CSF1R, CLSPN, SUN1, CD36, MCM6, IL15, UBE3A, SSX2, BMP2, MEF2D, CD7, NFIA, TNFRSF10A, SMYD2,
IRX3, CEBPD, CCR7, RFX1, AXL, MECOM, CD80, DEFB1, RBL2, CALM3, PRDM16, KMT2B, LSM2, ERCC2, CYP1A1, CD69, CDC25C, ERBB3, SETX, TRIM21, FOXD3, NUCB1, HEY1, TAF3, MDM4,
CBX8, SMC4, USF2, STAT4, GFI1B, CENPT, HIC1, TGFB2, IKZF3, PAX2, SCARB2, MSX1, CRY2, HMGA1, ERCC6, RIGI, BANF2, TGFBR1, NHEJ1, NTRK1, LHX2, H3-3B, CTBP2, ONECUT1, ZPR1,
NFKB2, CD99L2, NGF, ACLY, CIITA, MAT2A, ESCO2, RARS1, GPT, NOTCH3, CHAF1A, SNRNP70, CCL3, ALKBH5, MYCL, HBB, SIX1, ATG5, ALDH1A1, SET, SOX3, POMC, HOXA13, MAFK, ID3,
CUX1, SOX1, CCR5, NR5A1, PIAS1, EGLN2, KDM3B, MYH6, RORC, SOX5, TCEA1, GPX4, MSL3, ADIPOQ, CD40LG, MBD4, INSR, GSTP1, CXCL9, RNF40, PRTN3, TFRC, MLLT10, ING1, RAD51C,
SYNE1, DPF1, TRAF6, LEMD3, OGT, WDHD1, RNF4, SIRT5, SFRP1, PCGF1, LIN28B, ERVW-1, ESPL1, HMGN2, HMGCR, KCNQ1, NFYB, SUPT4H1, NF2, CTRL, NR1H4, SPOP, WNT1, PMS2, VCL

Gene set: Chromatin
The ordered and organized complex of DNA, protein, and sometimes RNA, that forms the chromosome. (Gene Ontology, GO_0000785)
Link: http://amigo.geneontology.org/amigo/term/GO:0000785
